# Oropharyngeal Carcinoma

Organism: Homo sapiens
Source: DisGeNET, all sources
Class: Neoplastic Process

Score 0.3 or more (4):
- HLA-DQB1 (major histocompatibility complex, class II, DQ beta 1)
- HLA-DRB1 (major histocompatibility complex, class II, DR beta 1)
- HLA-DQA1 (major histocompatibility complex, class II, DQ alpha 1)
- NDRG1 (N-myc downstream regulated 1)

Score 0.1 to 0.3 (7):
- ADH1B (alcohol dehydrogenase 1B (class I), beta polypeptide)
- CDKN2A (cyclin dependent kinase inhibitor 2A)
- EGFR (epidermal growth factor receptor)
- KCNC4 (potassium voltage-gated channel subfamily C member 4)
- TP53 (tumor protein p53)
- WDFY3 (WD repeat and FYVE domain containing 3)
- H3P10 (H3 histone pseudogene 10)

Score below 0.1, mostly text-mined (104):
- SMUG1 (single-strand-selective monofunctional uracil-DNA glycosylase 1)
- PIK3CA (phosphatidylinositol-4,5-bisphosphate 3-kinase catalytic subunit alpha)
- ALDH2 (aldehyde dehydrogenase 2 family member)
- CCND1 (cyclin D1)
- IL1A (interleukin 1 alpha)
- CD274 (CD274 molecule)
- MIR122 (microRNA 122)
- BCL2 (BCL2 apoptosis regulator)
- CTNNB1 (catenin beta 1)
- E2F1 (E2F transcription factor 1)
- ESR1 (estrogen receptor 1)
- HSPA5 (heat shock protein family A (Hsp70) member 5)
- IL6 (interleukin 6)
- MDM4 (MDM4 regulator of p53)
- PIK3CB (phosphatidylinositol-4,5-bisphosphate 3-kinase catalytic subunit beta)
- PIK3CD (phosphatidylinositol-4,5-bisphosphate 3-kinase catalytic subunit delta)
- PIK3CG (phosphatidylinositol-4,5-bisphosphate 3-kinase catalytic subunit gamma)
- TGFB1 (transforming growth factor beta 1)
- TP73 (tumor protein p73)
- RRM2B (ribonucleotide reductase regulatory TP53 inducible subunit M2B)
- ARHGAP24 (Rho GTPase activating protein 24)
- APOBEC3A (apolipoprotein B mRNA editing enzyme catalytic subunit 3A)
- NAT2 (N-acetyltransferase 2)
- ADH1C (alcohol dehydrogenase 1C (class I), gamma polypeptide)
- ADH5 (alcohol dehydrogenase 5 (class III), chi polypeptide)
- NR0B1 (nuclear receptor subfamily 0 group B member 1)
- AKT1 (AKT serine/threonine kinase 1)
- ASS1 (argininosuccinate synthase 1)
- ATR (ATR checkpoint kinase)
- CASP3 (caspase 3)
- CASP8 (caspase 8)
- CD44 (CD44 molecule (IN blood group))
- CELP (carboxyl ester lipase pseudogene)
- CRP (C-reactive protein)
- DSP (desmoplakin)
- E2F4 (E2F transcription factor 4)
- TYMP (thymidine phosphorylase)
- CTTN (cortactin)
- EPHX1 (epoxide hydrolase 1)
- ERCC1 (ERCC excision repair 1, endonuclease non-catalytic subunit)
- ERN1 (endoplasmic reticulum to nucleus signaling 1)
- FANCD2 (FA complementation group D2)
- FOXM1 (forkhead box M1)
- GALR1 (galanin receptor 1)
- GSTM1 (glutathione S-transferase mu 1)
- GSTM3 (glutathione S-transferase mu 3)
- GSTP1 (glutathione S-transferase pi 1)
- IL1B (interleukin 1 beta)
- IL2 (interleukin 2)
- CXCL8 (C-X-C motif chemokine ligand 8)
- IL10 (interleukin 10)
- KRAS (KRas proto-oncogene, GTPase)
- LEPR (leptin receptor)
- MCL1 (MCL1 apoptosis regulator, BCL2 family member)
- MDM2 (MDM2 proto-oncogene)
- MGMT (O-6-methylguanine-DNA methyltransferase)
- MMP8 (matrix metallopeptidase 8)
- MPZ (myelin protein zero)
- MTAP (methylthioadenosine phosphorylase)
- NFKB1 (nuclear factor kappa B subunit 1)
- NOTCH1 (notch receptor 1)
- NPC1 (NPC intracellular cholesterol transporter 1)
- PDCD1 (programmed cell death 1)
- PEG3 (paternally expressed 3)
- PMAIP1 (phorbol-12-myristate-13-acetate-induced protein 1)
- PMP22 (peripheral myelin protein 22)
- PRKDC (protein kinase, DNA-activated, catalytic subunit)
- SIAH1 (siah E3 ubiquitin protein ligase 1)
- SPARC (secreted protein acidic and cysteine rich)
- TIMP1 (TIMP metallopeptidase inhibitor 1)
- TLR4 (toll like receptor 4)
- XBP1 (X-box binding protein 1)
- GALR2 (galanin receptor 2)
- DCLK1 (doublecortin like kinase 1)
- MVP (major vault protein)
- SCO2 (synthesis of cytochrome C oxidase 2)
- TUBB3 (tubulin beta 3 class III)
- WIF1 (Wnt inhibitory factor 1)
- DKK1 (dickkopf Wnt signaling pathway inhibitor 1)
- EPB41L3 (erythrocyte membrane protein band 4.1 like 3)
- ZBTB32 (zinc finger and BTB domain containing 32)
- BBC3 (BCL2 binding component 3)
- PDCD4 (programmed cell death 4)
- GAL (galanin and GMAP prepropeptide)
- MED15 (mediator complex subunit 15)
- DEFB103B (defensin beta 103B)
- PPAN (peter pan homolog)
- ZNF248 (zinc finger protein 248)
- GRHL2 (grainyhead like transcription factor 2)
- PPP1R2C (PPP1R2 family member C)
- VPS37A (VPS37A subunit of ESCRT-I)
- SIRPA (signal regulatory protein alpha)
- NEIL2 (nei like DNA glycosylase 2)
- MIR146A (microRNA 146a)
- MIR155 (microRNA 155)
- MIR187 (microRNA 187)
- MIR200B (microRNA 200b)
- MIR21 (microRNA 21)
- MIR34A (microRNA 34a)
- DEFB103A (defensin beta 103A)
- MIR496 (microRNA 496)
- MIR499A (microRNA 499a)
- PPAN-P2RY11 (PPAN-P2RY11 readthrough)
- APOBEC3A_B (APOBEC3A and APOBEC3B deletion hybrid)

UMLS: C2349952
